# negative regulation of transcription by RNA polymerase III

Organism: Candida tropicalis MYA-3404
Source: Gene Ontology annotations
Aspect: biological process
Evidence codes: IEA electronic annotation

Any process that stops, prevents, or reduces the frequency, rate or extent of transcription mediated by RNA polymerase III.

Genes annotated directly (1):
- MAF1 (RNA polymerase III-inhibiting protein): acts upstream of or within, IEA

Identifier: GO:0016480
Synonyms: down regulation of transcription from RNA polymerase III promoter; down-regulation of transcription from RNA polymerase III promoter; downregulation of transcription from RNA polymerase III promoter; negative regulation of transcription from Pol III promoter; negative regulation of transcription from RNA polymerase III promoter
Parent terms: is a regulation of transcription by RNA polymerase III; is a negative regulation of DNA-templated transcription
Regulates: negatively regulates transcription by RNA polymerase III
